Organism: Mus musculus
Source: miEAA, miRWalk Pathways mature

microRNAs (6):
- mmu-miR-15a-5p
- mmu-miR-34b-5p
- mmu-miR-17-5p
- mmu-miR-708-5p
- mmu-miR-19b-3p
- mmu-miR-124-3p

microRNA set: WP535 neural retinal development
